Phenotype: Finger clinodactyly
Species: Homo sapiens
Database: Human Phenotype Ontology gene annotations
Identifier: HP:0040019
Parent terms: is a Deviation of finger; is a Clinodactyly
Child terms with annotated genes: Clinodactyly of the 5th finger (446); Clinodactyly of the 2nd finger (10); Clinodactyly of the thumb (1); Clinodactyly of the 3rd finger (7); Clinodactyly of the 4th finger (8)
Further genes annotated only to more specific terms: 448

Genes with this phenotype in their diseases (32):
- ALX1 (ALX homeobox 1): Frontonasal dysplasia-severe microphthalmia-severe facial clefting syndrome (ORPHA:306542, frequent)
- ALX3 (ALX homeobox 3): Frontorhiny (ORPHA:391474, frequent)
- ANKRD11 (ankyrin repeat domain 11): KBG syndrome (ORPHA:2332, frequent)
- CKAP2L (cytoskeleton associated protein 2L): Filippi syndrome (OMIM:272440)
- COG5 (component of oligomeric golgi complex 5): COG5-CDG (ORPHA:263487, occasional)
- COG8 (component of oligomeric golgi complex 8): COG8-congenital disorder of glycosylation (OMIM:611182, 2/3)
- CPLANE1 (ciliogenesis and planar polarity effector complex subunit 1): Orofaciodigital syndrome type 6 (ORPHA:2754, frequent)
- DLX3 (distal-less homeobox 3): Tricho-dento-osseous syndrome (ORPHA:3352, occasional)
- EIF4A2 (eukaryotic translation initiation factor 4A2): neurodevelopmental disorder with hypotonia and speech delay, with or without seizures (OMIM:620455, 1/1)
- EPB41L1 (erythrocyte membrane protein band 4.1 like 1): intellectual disability, autosomal dominant 11 (OMIM:614257, 6/11)
- FAM149B1 (family with sequence similarity 149 member B1): Orofaciodigital syndrome type 6 (ORPHA:2754, frequent)
- GDF5 (growth differentiation factor 5): Proximal symphalangism (ORPHA:3250, frequent)
- KDM6A (lysine demethylase 6A): Kabuki syndrome 1 (OMIM:147920, 10/10)
- KIAA0753 (KIAA0753): Orofaciodigital syndrome type 6 (ORPHA:2754, frequent)
- KIF7 (kinesin family member 7): Orofaciodigital syndrome type 6 (ORPHA:2754, frequent)
- KMT2D (lysine methyltransferase 2D): Kabuki syndrome 1 (OMIM:147920, 10/10)
- LMNA (lamin A/C): Atypical Werner syndrome (ORPHA:79474, occasional)
- MAP3K7 (mitogen-activated protein kinase kinase kinase 7): frontometaphyseal dysplasia 2 (OMIM:617137)
- MCTP2 (multiple C2 and transmembrane domain containing 2): Distal deletion 15q syndrome (ORPHA:1596, frequent)
- NEK1 (NIMA related kinase 1): Orofaciodigital syndrome type 2 (ORPHA:2751, frequent)
- NOG (noggin): Proximal symphalangism (ORPHA:3250, frequent)
- OFD1 (OFD1 centriole and centriolar satellite protein): Orofaciodigital syndrome type 6 (ORPHA:2754, frequent)
- PDE6D (phosphodiesterase 6D): Orofaciodigital syndrome type 6 (ORPHA:2754, frequent)
- PUF60 (poly(U) binding splicing factor 60): 8q24.3 microdeletion syndrome (ORPHA:508488, frequent)
- RNU4-2 (RNA, U4 small nuclear 2): neurodevelopmental disorder with hypotonia, brain anomalies, distinctive facies, and absent language (OMIM:620851, 1/49)
- TBX5 (T-box transcription factor 5): Holt-Oram syndrome (OMIM:142900, 33/55)
- TCF4 (transcription factor 4): Pitt-Hopkins syndrome (ORPHA:2896, very frequent)
- TCTN3 (tectonic family member 3): Orofaciodigital syndrome type 6 (ORPHA:2754, frequent)
- TMEM216 (transmembrane protein 216): Orofaciodigital syndrome type 6 (ORPHA:2754, frequent)
- TMEM231 (transmembrane protein 231): Orofaciodigital syndrome type 6 (ORPHA:2754, frequent)
- TOPORS (TOP1 binding arginine/serine rich protein, E3 ubiquitin ligase): Orofaciodigital syndrome type 6 (ORPHA:2754, frequent)
- YY1AP1 (YY1 associated protein 1): grange syndrome (OMIM:602531)
